# intestinal type I enteroendocrine cell differentiation

Organism: Mus musculus
Source: Gene Ontology annotations
Aspect: biological process
Evidence codes: IEA electronic annotation; IMP mutant phenotype; ISO sequence orthology

The process in which relatively unspecialized cells acquire specialized structural and/or functional features of an intestinal type I enteroendocrine cell. Intestinal type I enteroendocrine cells are found in the duodenum and jejunum and secrete cholecystokinin.

Genes annotated directly (1):
- Arx (aristaless related homeobox): involved in, IMP PMID:22387004; IMP PMID:22570716; IEA; ISO

Identifier: GO:7770022
Synonyms: CCK cell differentiation
Parent terms: is a enteroendocrine cell differentiation; is a intestinal epithelial cell differentiation
